# sympathetic neuron axon guidance

Organism: Canis lupus familiaris
Source: Gene Ontology annotations
Aspect: biological process
Evidence codes: IEA electronic annotation

The chemotaxis process that directs the migration of a sympathetic neuron axon growth cone to a specific target site in response to a combination of attractive and repulsive cues.

Genes annotated directly (3):
- EDN1 (endothelin 1): involved in, IEA
- PLXNA4 (plexin A4): involved in, IEA
- EDNRA (endothelin receptor type A): involved in, IEA

Identifier: GO:0097492
Synonyms: sympathetic neuron axon pathfinding
Parent terms: is a axon guidance
